Phenotype: abnormal cell cycle
Species: Drosophila melanogaster
Database: FlyBase phenotype annotations (phenotypic class, or the anatomical structure affected)
Description: Phenotype that is any abnormality in cell cycle (GO:0007049). 'cell cycle' is defined as: 'The progression of biochemical and morphological phases and events that occur in a cell during successive cell replication or nuclear replication events. Canonically, the cell cycle comprises the replication and segregation of genetic material followed by the division of the cell, but in endocycles or syncytial cells nuclear replication or nuclear division may not be followed by cell division.'
Identifier: FBcv:0000671
Synonyms: cell cycle defective
Parent terms: is a phenotype
Child terms with annotated genes: abnormal meiotic cell cycle (287); abnormal mitotic cell cycle (379); abnormal cytokinesis (86)
Aspect: phenotypic class
Further genes annotated only to more specific terms: 584

Genes whose perturbation gives this phenotype (47):
- l(3)C26: l(3)C26<C26> (somatic clone, third instar larval stage) PMID:16749923; l(3)C26<C36> (somatic clone, third instar larval stage) PMID:16749923
- mTor (mechanistic Target of rapamycin): mTor<ΔP> (germline clone) PMID:25512509
- Taf4 (TBP-associated factor 4): Taf4<H2> (somatic clone, third instar larval stage) PMID:16749923; Taf4<C22> (somatic clone, third instar larval stage) PMID:16749923; Taf4<A59> (somatic clone, third instar larval stage) PMID:16749923; 1 more
- Myb (Myb oncogene-like): Myb<MH107> (recessive) PMID:17450131
- l(3)GL45: l(3)GL45<GL45> (somatic clone, third instar larval stage) PMID:16749923
- l(2)gd1 (lethal (2) giant discs 1): l(2)gd1<d7> (somatic clone) PMID:23178945
- numb (numb): numb<UAS.cWa> (somatic clone, third instar larval stage) PMID:16508311
- e(y)3 (enhancer of yellow 3): e(y)3<4> PMID:19556896
- polo (polo): polo<1> PMID:20194641
- AMPKalpha (AMP-activated protein kinase alpha subunit): AMPKα<1> PMID:22248825
- aurB (aurora B): aurB<1689> PMID:23948252
- l(3)B27: l(3)B27<H87> (somatic clone, third instar larval stage) PMID:16749923; l(3)B27<B27> (somatic clone, third instar larval stage) PMID:16749923
- RecQ4 (RecQ4 helicase): RecQ4<19> PMID:18755177; RecQ4<G7470> PMID:18755177
- l(3)D24: l(3)D24<D24> (somatic clone, third instar larval stage) PMID:16749923
- Sgt1 (suppressor-of-G2-allele-of-skp1): Sgt1<s2383> PMID:22248825
- Lkb1 (Lkb1 kinase): Lkb1<4A4-2> PMID:22248825
- RpS2 (Ribosomal protein S2): RpS2<P> PMID:26807849
- Septin2 (Septin 2): Septin2<1> PMID:24433211; Septin2<2> PMID:24433211
- l(3)F58: l(3)F58<F58> (somatic clone, third instar larval stage) PMID:16749923
- D75: D75<D75> (somatic clone, third instar larval stage) PMID:16749923
- Taf9 (TBP-associated factor 9): D40<D40> (somatic clone, third instar larval stage) PMID:16749923
- l(3)A42: l(3)A42<A42> (somatic clone, third instar larval stage) PMID:16749923
- l(3)H67: l(3)H67<J2> (somatic clone, third instar larval stage) PMID:16749923; l(3)H67<H67> (somatic clone, third instar larval stage) PMID:16749923
- ft (fat): ft<8> PMID:16996265
- png (pan gu): png<2786> (embryonic stage) PMID:1913810; png<3318> (embryonic stage) PMID:1913810; png<1920> (embryonic stage) PMID:1913810; 1 more
- SMC6 (Structural maintenance of chromosomes 6): SMC6<Δ35> (embryonic stage, maternal effect) PMID:27288507
- l(3)D67: l(3)D67<D67> (somatic clone, third instar larval stage) PMID:16749923; l(3)D67<OL77> (somatic clone, third instar larval stage) PMID:16749923
- chinmo (Chronologically inappropriate morphogenesis): chinmo<ST> (adult stage, progressive) PMID:25453558
- how (held out wings): how<stru-3R-3> (germline clone) PMID:20362539
- l(3)D7: l(3)D7<CL89> (somatic clone, third instar larval stage) PMID:16749923; l(3)D7<D7> (somatic clone, third instar larval stage) PMID:16749923
- Tbcb (Tubulin-binding cofactor B): Tbcb<1> (larval stage, recessive) PMID:22855530
- nero (nero): nero<1> (somatic clone) PMID:19546244
- mio (missing oocyte): mio<2> (germline clone) PMID:25512509
- BubR1 (Bub1-related kinase): BubR1<A1204K.PR> PMID:19951912
- cnn (centrosomin): cnn<HK21> PMID:17709428; cnn<HK21> PMID:17417628
- bam (bag of marbles): bam<Δ86> PMID:20362539
- fs(1)Ya (female sterile (1) Young arrest): fs(1)Ya<2> PMID:19627584
- Ipk2 (Inositol phosphate kinase 2): Ipk2<20B> (third instar larval stage) PMID:26647185
- tefu (telomere fusion): tefu<atm-3> (larval stage) PMID:24352200
- l(3)B55: l(3)B55<B55> (somatic clone, third instar larval stage) PMID:16749923
- l(3)E47: l(3)E47<GL26> (somatic clone, third instar larval stage) PMID:16749923; l(3)E47<E47> (somatic clone, third instar larval stage) PMID:16749923
- pins (partner of inscuteable): pins<P62> PMID:21855794
- SMC5 (Structural maintenance of chromosomes 5): SMC5<P7E8> (embryonic stage, maternal effect) PMID:27288507
- Rbf (Retinoblastoma-family protein): Rbf<14> (embryonic stage) PMID:17676643
- grp (grapes): grp<fs1> (third instar larval stage) PMID:14729967
- Incenp (Inner centromere protein): Incenp<EC3747> PMID:16507586
- mad2 (mad2): mad2<Δ> PMID:17417628
